rRNA processing
Rattus norvegicus, Gene Ontology annotations

Any process involved in the conversion of a primary ribosomal RNA (rRNA) transcript into one or more mature rRNA molecules.

Identifier: GO:0006364
Parent terms: is a RNA processing; is a rRNA metabolic process; part of ribosome biogenesis
Child terms with annotated genes: rRNA modification (31); maturation of 5.8S rRNA (44); maturation of LSU-rRNA (37); endonucleolytic cleavage of tricistronic rRNA transcript (SSU-rRNA, 5.8S rRNA, LSU-rRNA) (27); maturation of 5S rRNA (1); rRNA 5'-end processing (5); maturation of SSU-rRNA (65); rRNA 3'-end processing (13)
Aspect: biological process
Evidence codes: IBA biological aspect of ancestor; IDA direct assay; IEA electronic annotation; ISO sequence orthology; ISS sequence or structural similarity; TAS traceable author statement

Genes annotated directly (15):
- Bop1 (BOP1 ribosomal biogenesis factor): acts upstream of or within, ISO | involved in, IEA
- Ddx52 (DExD-box helicase 52): involved in, TAS PMID:9154839
- Imp3 (IMP U3 small nucleolar ribonucleoprotein 3): acts upstream of or within, ISO
- Lyar (Ly1 antibody reactive): involved in, ISS; IBA; ISO
- Npm3 (nucleophosmin/nucleoplasmin, 3): acts upstream of or within, ISO
- Nsun4 (NOP2/Sun RNA methyltransferase 4): involved in, IBA; IEA; ISO
- Pes1 (pescadillo ribosomal biogenesis factor 1): acts upstream of or within, ISO
- Rnasel (ribonuclease L): involved in, IDA PMID:8469023
- Rpl27 (ribosomal protein L27): involved in, ISS; IEA; ISO
- Rps27 (ribosomal protein S27): involved in, ISS; IBA; ISO
- Rps6 (ribosomal protein S6): acts upstream of or within, ISO | involved in, ISO
- Rps7 (ribosomal protein S7): involved in, IBA; ISO
- Rrp7a (ribosomal RNA processing 7 homolog A): involved in, IBA; IEA; ISO
- Tex54 (testis expressed 54): involved in, IBA; IEA
- Wdr55 (WD repeat domain 55): involved in, ISS

Genes annotated directly: involved in, IBA (18):
Bysl Ddx10 Ddx49 Ebna1bp2 ENSRNOG00000070133 Hnrnpm LOC108353425 Mrto4 Myef2 Nol6 Nop53 Nsun2 Pelp1 Pih1d1 Pop4 Rps27l Rps27l3 Wdr18

Genes annotated directly: involved in, IEA; ISO (17):
Rrp9, Exosc3, Mrm2, Mtrex, Pin4, Mrm3, Utp20, Las1l, Sbds, Dcaf13, Nop2, Ddx47, Mterf4, Myg1, Rrp36, Mrm1, Mettl5

Genes annotated directly: involved in, IEA (30):
Dimt1 Rbfa Drosha RNase_MRP Bud23 Rrp1 Heatr1 Utp25 Rrp15 Fbl Rrp1b Tfb1m Tsr3 Fbll1 Gemin4 Utp14a Tbl3 Ybey Rexo4 Ppan Rpf1 Utp11 Pdcd11 Mphosph10 Utp18
Ftsj3 Brix1 Eri1 Pwp1 Rpf2

Genes annotated directly: involved in, ISO (17):
Ddx27 Nol8 Nvl Rpl11 Rpl14 Rpl26 Rpl35a Rpl5 Rpl7 Rps15 Rps16 Rps17 Rps19 Rps24 Rps25 Rps28 Wdr74

Genes annotated directly: involved in, IEA; IBA (5):
- Esf1 (ESF1 nucleolar pre-rRNA processing protein)
- Imp4 (IMP U3 small nucleolar ribonucleoprotein 4)
- LOC102551819 (U3 small nucleolar RNA-associated protein 14 homolog B-like)
- Utp15 (UTP15, small subunit processome component)
- Wdr36 (WD repeat domain 36)

Further genes annotated to more specific terms (113):
- AABR07007121.1
- AABR07049918.1
- Aatf (apoptosis antagonizing transcription factor)
- Abt1 (activator of basal transcription 1)
- AC105531.1
- AC128901.1
- Alg9 (ALG9, alpha-1,2-mannosyltransferase)
- Bms1 (BMS1 ribosome biogenesis factor)
- C1d (C1D nuclear receptor corepressor)
- Ddx55 (DEAD-box helicase 55)
- Dkc1 (dyskerin pseudouridine synthase 1)
- Eif6 (eukaryotic translation initiation factor 6)
- Emg1 (EMG1 N1-specific pseudouridine methyltransferase)
- ENSRNOG00000064315
- ENSRNOG00000069707
- Ercc2 (ERCC excision repair 2, TFIIH core complex helicase subunit)
- Eri2 (ERI1 exoribonuclease family member 2)
- Eri3 (ERI1 exoribonuclease family member 3)
- Exosc1 (exosome component 1)
- Exosc10 (exosome component 10)
- Exosc2 (exosome component 2)
- Exosc4 (exosome component 4)
- Exosc8 (exosome component 8)
- Exosc9 (exosome component 9)
- Fcf1 (Fcf1 rRNA-processing protein)
- Gar1 (GAR1 ribonucleoprotein)
- Gtf2h5 (general transcription factor IIH subunit 5)
- Gtpbp4 (GTP binding protein 4)
- Kri1 (KRI1 homolog)
- LOC100359505 (40S ribosomal protein S21-like)
- LOC102548369 (40S ribosomal protein S16-like)
- LOC120093118 (uncharacterized LOC120093118)
- LOC120093238 (60S ribosomal protein L35-like)
- LOC120095010 (40S ribosomal protein S19-like)
- LOC120097744 (60S ribosomal protein L37-like)
- LOC134478854 (large ribosomal subunit protein uL29-like)
- LOC134479437 (M-phase phosphoprotein 6-like)
- LOC134479438 (M-phase phosphoprotein 6-like)
- LOC134483817 (large ribosomal subunit protein eL8-like)
- LOC134486107 (large ribosomal subunit protein eL8-like)
- Lsm6 (LSM6 homolog, U6 small nuclear RNA and mRNA degradation associated)
- Lsm6l1 (LSM6 homolog, U6 small nuclear RNA and mRNA degradation associated like 1)
- Mak16 (MAK16 homolog)
- Mettl15 (methyltransferase 15, mitochondrial 12S rRNA N4-cytidine)
- Mphosph6 (M phase phosphoprotein 6)
- Nat10 (N-acetyltransferase 10)
- Nhp2 (NHP2 ribonucleoprotein)
- Nob1 (NIN1 (RPN12) binding protein 1 homolog)
- Noc4l (nucleolar complex associated 4 homolog)
- Nol10 (nucleolar protein 10)
- Nol11 (nucleolar protein 11)
- Nol7 (nucleolar protein 7)
- Nol9 (nucleolar protein 9)
- Nop10 (NOP10 ribonucleoprotein)
- Nop10l1 (NOP10 ribonucleoprotein like 1)
- Nop14 (NOP14 nucleolar protein)
- Nop9 (NOP9 nucleolar protein)
- Npm1 (nucleophosmin 1)
- Nsa2 (NSA2 ribosome biogenesis factor)
- Nsun5 (NOP2/Sun RNA methyltransferase 5)
- Nsun6 (NOP2/Sun RNA methyltransferase 6)
- Pop1 (POP1 ribonuclease P/MRP subunit)
- Prkdc (protein kinase, DNA-activated, catalytic subunit)
- Pwp2 (PWP2, small subunit processome component)
- Rbm34 (RNA binding motif protein 34)
- Rcl1 (RNA terminal phosphate cyclase-like 1)
- Rexo1 (RNA exonuclease 1 homolog)
- Rexo5 (RNA exonuclease 5)
- Riok1 (RIO kinase 1)
- Riok2 (RIO kinase 2)
- Riok3 (RIO kinase 3)
- Rpl35 (ribosomal protein L35)
- Rpl35l1 (ribosomal protein L35 like 1)
- Rpl35l2 (ribosomal protein L35 like 2)
- Rpl37 (ribosomal protein L37)
- Rpl37l1 (ribosomal protein L37-like 1)
- Rpl37l4 (ribosomal protein L37 like 4)
- Rpl7a (ribosomal protein L7A)
- Rpl7l1 (ribosomal protein L7-like 1)
- Rpp40 (ribonuclease P/MRP subunit p40)
- Rps13 (ribosomal protein S13)
- Rps13l1 (ribosomal protein S13 like 1)
- Rps14 (ribosomal protein S14)
- Rps16-ps7 (ribosomal protein S16, pseudogene 7)
- Rps16l1 (ribosomal protein S16 like 1)
- Rps19l3 (ribosomal protein S19-like 3)
- Rps19l4 (ribosomal protein S19 like 4)
- Rps21 (ribosomal protein S21)
- Rps28-ps4 (ribosomal protein S28, pseudogene 4)
- Rps28-ps5 (ribosomal protein S28, pseudogene 5)
- Rpusd2 (RNA pseudouridine synthase domain containing 2)
- Rpusd3 (RNA pseudouridine synthase D3)
- Rpusd4 (RNA pseudouridine synthase D4)
- Rrs1 (regulator of ribosome synthesis 1)
- Sart1 (spliceosome associated factor 1, recruiter of U4/U6.U5 tri-snRNP)
- Sde2 (spliceosome associated SDE2)
- Slx9 (SLX9 ribosome biogenesis factor)
- Snu13 (small nuclear ribonucleoprotein 13)
- Snu13l1 (small nuclear ribonucleoprotein 13 like 1)
- Spout1 (SPOUT domain containing methyltransferase 1)
- Srfbp1 (serum response factor binding protein 1)
- Tfb2m (transcription factor B2, mitochondrial)
- Trmt112 (tRNA methyltransferase activator subunit 11-2)
- Tsr1 (TSR1, ribosome maturation factor)
- Urb1 (URB1 ribosome biogenesis factor)
- Utp23 (UTP23, small subunit processome component)
- Utp3 (UTP3, small subunit processome component)
- Utp4 (UTP4 small subunit processome component)
- Utp6 (UTP6 small subunit processome component)
- Wdr12 (WD repeat domain 12)
- Wdr3 (WD repeat domain 3)
- Wdr43 (WD repeat domain 43)
- Zcchc4 (zinc finger CCHC-type containing 4)
